# peptidase activator activity involved in apoptotic process

Organism: Mus musculus
Source: Gene Ontology annotations
Aspect: molecular function
Evidence codes: IGI genetic interaction; ISO sequence orthology

Binds to and increases the activity of a peptidase that is involved in the apoptotic process.

Genes annotated directly (3):
- Ctsc (cathepsin C): enables, IGI with Ctsh (has input Gzmb) PMID:20435891
- Ctsh (cathepsin H): enables, IGI with Ctsc (has input Gzmb) PMID:20435891
- Pycard (PYD and CARD domain containing): enables, ISO PMID:11139337

Further genes annotated to more specific terms (9):
Apaf1 Atp2a3 Bcl10 Casp8 Casp8ap2 Ngf Nkx3-1 Rack1 Tnfrsf10b

Identifier: GO:0016505
Parent terms: is a peptidase activator activity
Child terms with annotated genes: cysteine-type endopeptidase activator activity involved in apoptotic process (10)
